Disease: Kosaki Overgrowth Syndrome
Species: Rattus norvegicus
Database: Rat Genome Database disease ontology annotations
Description: Characterized by tallness, with elongated lower segment, hands, and feet, with a facial gestalt involving prominent forehead, proptosis, downslanting palpebral fissures, wide nasal bridge, thin upper lip, and pointed chin. Affected individuals also have hyperelastic and fragile skin, plus progressive neurologic deterioration. (OMIM)
Identifier: DOID:9002509
Synonyms: KOGS; SKELETAL OVERGROWTH-CRANIOFACIAL DYSMORPHISM-HYPERELASTIC SKIN-WHITE MATTER LESIONS SYNDROME; skeletal overgrowth with facial dysmorphism, hyperelastic skin, white matter lesions, and neurologic deterioration
Parent terms: is a syndrome; is a Multiple Abnormalities
Evidence codes: ISO sequence orthology

Genes annotated directly (1):
- Pdgfrb (platelet derived growth factor receptor beta): ISO from OMIM; ISO from ClinVar PMID:12181311; ISO PMID:28639748
